# exonuclease activity (GO:0004527)

Organism: Saccharomyces cerevisiae
Source: YeastEnrichr library GO Molecular Function 2018
Set type: genes annotated to a Gene Ontology molecular function

Genes (17):
RNH70 MRE11 MIP1 DDC1 RAD50 NUC1 PSO2 REX4 EXO1 NPP1 RAD27 APN2 YSH1 REX2 NPP2 DXO1 REX3
